Organism: Drosophila melanogaster
Source: Gene Ontology annotations
Aspect: cellular component
Evidence codes: IDA direct assay; IPI physical interaction; TAS traceable author statement

Genes annotated directly (10):
- Fkbp59 (FK506-binding protein 59kD): part of, IPI with inaD PMID:11514552
- Galphaq (G protein alpha subunit q): part of, IDA PMID:10644758
- inaC (inactivation no afterpotential C): part of, TAS PMID:10611962; TAS PMID:12765677
- inaD (inactivation no afterpotential D): part of, TAS PMID:10611962; TAS PMID:12765677; IPI with ninaE PMID:9010208; IPI with trp PMID:9010208; 3 more
- inaF-B (inaF-B): part of, IPI with inaD PMID:17968007; IPI with trp PMID:17968007
- ninaC (neither inactivation nor afterpotential C): part of, IPI with inaD PMID:10321249; TAS PMID:12765677
- ninaE (neither inactivation nor afterpotential E): part of, TAS PMID:10611962; IPI with inaD PMID:9010208; IPI with trp PMID:9010208
- norpA (no receptor potential A): part of, TAS PMID:12765677; IPI with inaD PMID:9796815
- trp (transient receptor potential): part of, IPI with inaD PMID:10995445; IPI with inaD PMID:32434796; IPI with inaD PMID:9010208
- trpl (transient receptor potential-like): part of, IPI with inaD PMID:11514552

GO term: inaD signaling complex
A complex of proteins that are involved in phototransduction and attached to the transient receptor potential (TRP) channel. The protein connections are mediated through inaD.
Identifier: GO:0016027
Synonyms: inaD signalling complex
Parent terms: is a plasma membrane protein complex; part of rhabdomere; part of extrinsic component of plasma membrane
